Kinome_841
Homo sapiens, DSigDB

Evidence: kinase inhibitor profiling, Roche panel

Targets (1):
- JAK2 (Janus kinase 2): Ki 1.58489 nM
